cellular response to Thyroid stimulating hormone (GO:1904401)
Homo sapiens, miEAA, GO Annotations indirect mature

microRNAs (51):
hsa-let-7f-5p, hsa-miR-10a-5p, hsa-miR-10b-5p, hsa-miR-1228-3p, hsa-miR-1273h-5p, hsa-miR-146b-5p, hsa-miR-149-3p, hsa-miR-1827, hsa-miR-1910-3p, hsa-miR-2114-3p, hsa-miR-2467-3p, hsa-miR-30b-3p, hsa-miR-3192-5p, hsa-miR-339-5p, hsa-miR-34b-3p, hsa-miR-3612, hsa-miR-3614-5p, hsa-miR-3689a-3p, hsa-miR-3689b-3p, hsa-miR-3689c, hsa-miR-377-5p, hsa-miR-4257, hsa-miR-4421, hsa-miR-4537, hsa-miR-455-3p,
hsa-miR-4684-5p, hsa-miR-4715-5p, hsa-miR-4728-5p, hsa-miR-548c-3p, hsa-miR-5699-3p, hsa-miR-593-3p, hsa-miR-6086, hsa-miR-647, hsa-miR-6499-3p, hsa-miR-650, hsa-miR-6500-3p, hsa-miR-6511a-5p, hsa-miR-6516-5p, hsa-miR-661, hsa-miR-6732-3p, hsa-miR-6779-5p, hsa-miR-6780a-5p, hsa-miR-6785-5p, hsa-miR-6799-5p, hsa-miR-6807-5p, hsa-miR-6818-3p, hsa-miR-6823-3p, hsa-miR-6842-3p, hsa-miR-6883-5p, hsa-miR-6895-3p,
hsa-miR-7106-5p
